Organism: Mus musculus
Source: Gene Ontology annotations
Aspect: biological process
Evidence codes: IMP mutant phenotype

Genes annotated directly (2):
- Bcl3 (B cell leukemia/lymphoma 3): acts upstream of or within, IMP (occurs in spleen germinal center; results in acquisition of features of follicular dendritic cell) PMID:10586052
- Nfkb2 (nuclear factor of kappa light polypeptide gene enhancer in B cells 2, p49/p100): acts upstream of or within, IMP (occurs in spleen germinal center; results in acquisition of features of follicular dendritic cell) PMID:10586052

GO term: follicular dendritic cell differentiation
The process in which a relatively unspecialized precursor cell acquires the specialized features of a follicular dendritic cell.
Identifier: GO:0002268
Parent terms: is a follicular dendritic cell activation; is a dendritic cell differentiation
